Organism: Drosophila melanogaster
Source: Alliance of Genome Resources disease annotations
Evidence codes: IEA electronic annotation

Associated genes (1):
- Pvr (PDGF- and VEGF-receptor related): implicated via orthology, IEA based on PDGFRB (Hsa)

Disease: infantile myofibromatosis 1
An infantile myofibromatosis that has material basis in heterozygous mutation in the PDGFRB gene on chromosome 5q32.
Identifier: DOID:0070666
Synonyms: IMF1
Parent terms: is a autosomal dominant disease; is a infantile myofibromatosis
